# Pentaxin

Organism: Homo sapiens
Source: Harmonizome dataset InterPro Predicted Protein Domain Annotations
Set type: protein domain
Association: protein-protein domain associations by sequence similarity to domain signatures
Measurement: association by computational motif search

Genes (11):
NPTXR, CRP, PTX4, ADGRD2, ADGRG4, PTX3, APCS, NPTX1, SVEP1, NPTX2, ADGRG6

Link: https://www.ebi.ac.uk/interpro/entry/IPR001759
